negative regulation of DNA binding (GO:0043392)
Danio rerio, FishEnrichr library GO Biological Process GeneRIF Predicted zscore

Set type: genes predicted for the term from their co-expression with genes already linked to it

Genes (92):
nusap1, fgf3, ybx1, hdac1, crabp2b, ccnd1, wnt5b, ruvbl2, polr1c, sall4, sp5l, pes1, elavl1a, aplnrb, sfrp1a, gspt1l, esco2, dvl2, krt8, rarab, akap12b, bmp2b, nucleolin, elovl7b, selenoh,
dld, carm1, slc16a1b, her1, ssrp1a, cyp26a1, wls, ctcf, akt2, apela, dlx3b, irx7, cdc25b, id1, dkc1, fgfr1a, fzd7a, pcna, metap2b, hcfc1a, smarca4a, sae1, ddx27, ddx39ab, panx1a,
ncaph, gar1, sox19a, fbl, pip5k1aa, net1, grhl1, prpf8, lft1, smo, wee1, nolc1, ajuba, tdgf1, ism1, cdx4, klf17, ephb4b, gpc4, ftr82, tbxta, ttk, alcamb, pard6gb, tbx16,
snai1a, amotl2a, ror2, arf1, inppl1a, ptbp1a, etv4, slc43a1a, nop10, kri1, pou5f3, wnt11, snu13b, tmprss4a, vangl2, foxi1, utp25
